neuroblast division (GO:0055057)
Caenorhabditis elegans, WormEnrichr library GO Biological Process GeneRIF Predicted zscore

Set type: genes predicted for the term from their co-expression with genes already linked to it

Genes (200):
adr-1, alg-2, arrd-1, arrd-4, asd-1, attf-2, atz-1, bath-10, bath-9, baz-2, bet-2, bra-1, C01G6.3, C04A11.2, C05D9.7, C05G5.5, C06E1.1, C07D10.5, C08F1.10, C08F1.11, C17E4.20, C24H12.1, C35E7.5, C39B5.2, C40A11.2,
C40A11.4, C40A11.6, cam-1, capg-1, cav-1, cdc-14, cdc-25.2, cdl-1, cdt-1, cec-4, cec-5, cec-8, ced-11, ced-9, ceh-36, ceh-58, ceh-86, cfz-2, chd-3, chd-7, chdp-1, cht-1, citk-1, clec-266, cnd-1,
cnt-2, coh-1, cpg-24, cya-1, cyd-1, cyk-4, die-1, div-1, dpff-1, dpy-26, dpy-27, dsl-3, E02D9.1, ebax-1, EEED8.15, efl-1, elof-1, emb-5, epg-2, epg-7, eya-1, F12F6.1, F13C5.2, F20C5.6, F33E2.5,
F33H2.3, F44F1.6, F48E3.6, F48F7.6, F52D10.2, F53B3.5, F53G2.1, F53H1.4, F54D5.5, fbxb-101, fbxb-77, fbxb-88, fbxc-40, fbxc-51, gei-4, H28G03.2, ham-3, hcp-6, hel-1, hil-2, hil-3, his-24, his-72, hlh-14, hlh-2,
hmg-1.1, hmg-1.2, hmg-11, hmp-1, hrpa-1, hrpr-1, htz-1, igcm-3, igcm-4, inx-2, inx-3, jmjd-2, K07E3.2, K12H6.6, kal-1, kbp-2, kle-2, lbp-1, let-418, lido-9, lin-35, lin-53, lipl-7, lsy-2, lsy-22,
mab-20, mcm-7, mdt-18, mec-8, mig-14, mis-12, mls-2, mnp-1, nono-1, nova-1, nrd-1, nrde-3, pbrm-1, phf-10, pkn-1, pola-1, pxd-1, R04A9.7, R11G1.7, rabr-1, rsp-2, rsp-6, sam-4, sax-3, sdc-1,
sdn-1, set-1, set-10, sex-1, skr-21, sms-2, snfc-5, sorf-1, spdl-1, spig-12, sto-1, swan-1, swsn-1, swsn-4, swsn-6, swsn-7, swsn-9, sys-1, T05H10.4, T05H4.11, T09B4.5, T23C6.4, T24B8.3, T26C12.3, tam-1,
tba-1, top-1, top-2, tres-1, tsp-21, ubc-3, unc-37, unc-84, W04A8.4, Y17G9B.2, Y41D4A.3, Y65A5A.1, Y69A2AR.28, Y71F9AL.6, Y71F9AL.7, Y77E11A.23, Y82E9BR.1, Y82E9BR.17, zeel-1, zen-4, ZK1053.4, ZK484.3, ZK512.1, ZK930.6, ztf-11
